# mmu-miR-1187 (microRNA 1187)

Organism: Mus musculus
Source: RegNetwork

Targets (180):
Acp3, Adipor2, Aff4, AI593442, Ajap1, Alx4, Ankrd34a, Ankrd44, App, Arih1, Armc1, Arpp21, Arrdc3, Asic1, Asic2, Atrn, B3gnt9, Bean1, Bptf, Brinp2, Brinp3, Btaf1, Cacna2d2, Cadm1, Camk2n1,
Camta1, Capn6, Cdc27, Celf4, Cep41, Chrdl1, Col4a6, Crebzf, Ctnnd2, Daam1, Dapk1, Dclk1, Dcun1d3, Dgkk, Dlg1, Dlg3, Dmd, Dtx3l, Dusp16, Dusp7, Eif5a2, Elavl1, Elfn1, Elfn2, Elovl5,
Enpp2, Epha4, Etf1, Ets1, Fat3, Fmr1, Foxg1, Fras1, Gabrb3, Gria3, Grin2b, Gtpbp2, Hdac5, Hivep2, Hmga2, Ipo9, Kcmf1, Kcnc4, Kcnh1, Klf6, Klhl13, Larp4, Lhfp, Lhx9, Lrrk1,
Lrtm1, Map7d1, Mapk10, Mast1, Mblac2, Mbnl2, Mef2a, Mef2c, Mnt, Mrps25, Msi2, Mycbp, Ncam2, Negr1, Net1, Nf1, Nfat5, Nin, Npas3, Nppc, Nr3c1, Nrf1, Nrp2, Nsd3, Onecut2,
Orai1, Pappa, Pbx1, Pcsk2, Pfn1, Pigh, Pknox2, Plekha6, Ppp1r9a, Ppp2r1b, Ppp3cb, Ppp4r3a, Ptpn9, Ptprj, Purg, Pwwp3b, Pxk, Rai1, Rassf5, Rbpms, Rgs3, Ric8b, Rnf138, Robo2, Rsf1,
Rspo1, Rybp, Scrt1, Septin3, Serbp1, Sertad2, Slc16a2, Slc16a6, Slc25a21, Slc6a1, Slco3a1, Slitrk1, Slmap, Smarca2, Snap25, Snx27, Son, Sppl3, Sptbn1, St18, Stard8, Stc1, Stox2, Syncrip, Tardbp,
Tbc1d23, Tbx15, Tfap2b, Tjp1, Tmbim6, Tmem151b, Tnpo2, Tnrc6b, Tsc22d3, Tshz1, Tspan9, Ttc39a, Ttc9, Ttll7, Unc5a, Unk, Usp25, Usp47, Vegfa, Wnt7a, Zbtb18, Zbtb4, Zfand3, Zfp36l1, Zfp518b,
Zfp608, Zfp644, Zfp704, Zfp827, Zfx
